Organism: Macaca mulatta
Source: Gene Ontology annotations
Aspect: biological process
Further genes annotated only to more specific terms: 1063
Evidence codes: IBA biological aspect of ancestor; IEA electronic annotation; ISS sequence or structural similarity

Genes annotated directly (4):
- AHI1 (Abelson helper integration site 1): involved in, ISS
- IST1 (IST1 factor associated with ESCRT-III): involved in, IBA; IEA
- NR0B1 (nuclear receptor subfamily 0 group B member 1): involved in, IEA; ISS
- STK11IP (serine/threonine kinase 11 interacting protein): involved in, IEA; IBA

Genes annotated directly: involved in, IEA (58):
AKAIN1, ANK2, AP4B1, AP4E1, AP4M1, ARFIP1, ARFIP2, AXIN2, BBS1, BIN3, C2CD5, CACNG3, CCDC120, CCDC68, CEP128, CPE, CRACR2A, CROCC, CUTA, DDX42, DMD, DUOXA1, DUOXA2, ERCC3, ESAM,
FBN1, FOXJ1, GGA1, GJA1, GRID2, ITSN1, KIF3A, LAMTOR2, LAMTOR3, LRRK2, MGAT3, MYO6, MYO7A, NIN, NIPBL, NPM1, PHYHIP, PIKFYVE, PLEC, PRPF19, PRR12, RAB13, RAB35, RAP2A, RRAGA,
RRAGB, SPTSSA, TNS4, TP53, ULK1, VPS54, WDR19, WNT5A

Genes annotated directly: involved in, IBA (32):
YWHAB LOC114675624 AKAP10 SEPTIN7 SEPTIN5 AKAP11 EXOC8 AMN AKAP3 YWHAG PARD3 SEPTIN14 LOC704010 SEPTIN9 YWHAQ AKAP4 SEPTIN4 SEPTIN12 TBC1D10B HEATR5A PARD3B BBS7 SFN NPHP1 YWHAZ
HEATR5B ODR4 SEPTIN8 YWHAE SEPTIN10 SEPTIN3 CASK

GO term: intracellular protein localization
Any process in which a protein is transported to, or maintained in, a specific location.
Identifier: GO:0008104
Synonyms: cellular protein localisation; cellular protein localization; protein localisation
Parent terms: is a macromolecule localization
Child terms with annotated genes: intracellular protein transport (412); protein transport (576); protein import into peroxisome matrix, docking (4); protein localization to organelle (508); protein localization to cell surface (21); protein localization to phagophore assembly site (13); protein localization to myelin sheath abaxonal region (1); apical protein localization (4); maintenance of protein location (40); protein insertion into membrane (50); protein localization to somatodendritic compartment (1); protein localization to membrane (230); protein localization to cell division site (2); protein localization to axon (2); protein localization to cell junction (66); protein localization to cell leading edge (2); protein localization to perinuclear region of cytoplasm (9); protein localization to cell periphery (169)
